# abnormal thoracic cavity morphology

Organism: Mus musculus
Source: Mouse Genome Informatics, Mammalian Phenotype annotations of single-gene genotypes

any structural anomaly of the cavity in the vertebrate body enclosed by the ribcage between the diaphragm and the neck, and contains the lungs, heart, thoracic aorta, pulmonary artery and its branches, thymus gland, and the respiratory airway

Genes whose perturbation gives this phenotype (14):
- b2b2966Clo: b2b2966Clo/b2b2966Clo
- b2b3077.2Clo: b2b3077.2Clo/b2b3077.2Clo
- b2b3077Clo: b2b3077Clo/b2b3077Clo
- Cacna1s (calcium channel, voltage-dependent, L type, alpha 1S subunit): Cacna1s<mdg>/Cacna1s<mdg> PMID:14300095
- Creb3l2 (cAMP responsive element binding protein 3-like 2): Creb3l2<tm1Kaim>/Creb3l2<tm1Kaim> PMID:19767744
- Dnah11 (dynein, axonemal, heavy chain 11): Dnah11<b2b2349Clo>/Dnah11<b2b2349Clo>
- Foxh1 (forkhead box H1): Foxh1<b2b2662Clo>/Foxh1<b2b2662Clo>
- Ifng (interferon gamma): Ifng<tm1Yiw>/Ifng<tm1Yiw> PMID:9765476
- Lama5 (laminin, alpha 5): Lama5<b2b2966.1Clo>/Lama5<b2b2966.1Clo>
- Nckap1l (NCK associated protein 1 like): Nckap1l<m1Iri>/Nckap1l<m1Iri> PMID:19015308
- Nkx2-1 (NK2 homeobox 1): Nkx2-1<tm1Shk>/Nkx2-1<tm1Shk> PMID:10208743
- Nkx3-2 (NK3 homeobox 2): Nkx3-2<tm1.1Tlu>/Nkx3-2<tm1.1Tlu> PMID:10572046; Nkx3-2<tm1Tlu>/Nkx3-2<tm1Tlu> PMID:10572046
- Ptch1 (patched 1): Ptch1<mes>/Ptch1<mes> PMID:8830098
- Wnt5a (WNT family member 5A): Wnt5a<b2b3077.1Clo>/Wnt5a<b2b3077.1Clo>

Further genes annotated to more specific terms (14):
Acan Atr Ccn2 Ccp110 Cisd2 Fbn1 Fgf18 Fgfr3 Fgfrl1 Itpk1 Pdgfa Pthlh Ripply2 Uncx

Identifier: MP:0004733
Synonyms: abnormal rib cavity
Parent terms: is a abnormal chest morphology
Child terms with annotated genes: small thoracic cavity (12); enlarged thoracic cavity (2)
